Organism: Rattus norvegicus
Source: Gene Ontology annotations
Aspect: cellular component
Evidence codes: IBA biological aspect of ancestor; IDA direct assay; IEA electronic annotation; ISO sequence orthology; ISS sequence or structural similarity

Genes annotated directly (9):
- Mb (myoglobin): is active in, IBA | located in, ISS; IEA; ISO
- Mef2c (myocyte enhancer factor 2C): located in, IEA
- Flnc (filamin C): located in, IDA PMID:21223964
- Fabp3 (fatty acid binding protein 3): located in, IDA PMID:2032944
- Nfatc1 (nuclear factor of activated T-cells 1): located in, IDA PMID:30907990
- Plec (plectin): located in, IDA PMID:21223964
- E2f5 (E2F transcription factor 5): located in, IDA PMID:10725332
- Slc8a3 (solute carrier family 8 member A3): located in, IEA
- Habp4 (hyaluronan binding protein 4): located in, IEA

Genes annotated directly: located in, ISO (4):
Dtnbp1, Gsn, Nol3, Spock1

Further genes annotated to more specific terms (87):
Sgcd, Calr, S100vp, Dmpk, Casq1, Dhrs7c, Jph2, Pln, Hk2, Bag5, Itpr2, Fkbp1a, Trpv1, Pomt1, Akap7, Casq2, Itpr3, Camk2b, S100a7l2, Camk2d, Xdh, Jsrp1, Bbs5, Rtn2, Tmem38b,
Zfas1, Calr4, AABR07005775.1, Asph, Cacna2d1, Atp2a2, Jph3, H6pd, Cacna1s, Ca4, Cmya5, Ryr1, Ank3, Hrc, Klhl41, Sln, Syne2, Calu, Srl, Pygm, Thbs1, Thbs4, Tmem109, Nox4, Cherp,
Nos1, P3h2, Jph4, Itpr1, Ccdc78, Hsp90b1, Slc2a4, Gstm2, Gstm7, Oprk1, Trdn, Col6a1, Manf, Stim1, Mtmr12, Hax1, Atp2a3, Akap6, Akt2, Agl, Nos1ap, Cacnb1, Ryr3, Sar1a, Reep5,
Ryr2, Slc30a7, Rasd1, Tmem38a, Jph1, Fkbp1b, S100a1, Atp2a1, Camk2g, Ank1, Mrln, Oprm1

GO term: sarcoplasm
The cytoplasm of a muscle cell; includes the sarcoplasmic reticulum.
Identifier: GO:0016528
Parent terms: is a cytoplasm
Child terms with annotated genes: sarcoplasmic reticulum (85); junctional membrane complex (9)
